TG(14:1(9Z)/20:4(5Z,8Z,11Z,14Z)/18:1(11Z))
Homo sapiens, Harmonizome dataset HMDB Metabolites of Enzymes

Link: http://www.hmdb.ca/metabolites/HMDB48163
Set type: metabolite
Association: protein-metabolite associations by manual literature curation
Measurement: association by literature curation

Genes (34):
MGLL PNPLA4 CD36 PNPLA3 CPT1A APOB APOA4 LIPF CES1 CEL LIPE LIPA APOE PLB1 PNLIPRP1 APOA1 LIPG DGAT1 CETP CPT1B APOC3 CPT2 MOGAT2 MTTP APOA5
LIPC SLC27A1 P4HB MOGAT3 MOGAT1 PNLIP DGAT2 PNLIPRP2 LPL
